# mantle zone of p3ZL

Organism: Mus musculus
Source: Enrichr library Allen Brain Atlas
Set type: genes expressed above or below the brain average in a brain structure
Resource: http://www.brain-map.org/

Up-regulated or higher (301):
Tnfaip8l3 Zfc3h1 Slc12a2 Ccdc136 Or6a2 Ccdc134 Rap1b Lrtm2 Fcamr Hr Gad2 Fkbp10 Plekha7 Ero1b Fyn Fhdc1 Vegfa Lefty2 Slc16a8 Pstpip2 Pde7b Entrep1 Acsl3 Nr2f1 Slitrk6
Tcn2 Themis Thsd4 Apol6 Adcy10 Col22a1 Ucn3 Bach2 Adamts19 Rbp2 Usp26 Olig1 OR7C2 Slc22a15 St3gal4 Il27ra Sh3bp5 Tex12 Ptchd3 Cit Ddah1 Cyp11a1 Rora Sptlc2 Secisbp2l
Coro2a Ppard Thpo Rasl11a Flnb Prss35 Vcl Oxt Kprp Prkch Rab31 AIM1 ZNF616 Ybey Far2 S100g Palld Mageb5 Galnt6 Abhd12b Mcat Scube2 Tab2 Ptpn4 Stard9
Phactr4 Fryl Osr2 Shisal1 Abhd16b Trim65 Rabgap1l Kcns3 Pcdha1 Il7 Vsig8 CHST6 Kcnc2 Nup37 Surf6 Pgm5 Nhlrc2 Igfals Nek1 Pnliprp2 Megf11 Slc45a1 Zfp804a Fign Rnf182
Vangl1 Iqck Clmn Tufm Inpp4b Acsl4 Cacnb2 Wdr5 Dlat Eml3 Sema6a Isl1 Amotl1 Manea Arhgap24 Avpi1 Plch1 CXORF65 Rhou Pspn Xylt2 Kcnj13 Sh3d19 Mgat4a Hsd17b12
Pax6 Itga1 Unc5c St7 Fem1c Lsm5 Pheta2 Ptpn7 Nectin3 C3ORF18 Senp8 Lrrtm1 Taf7l Smad6 Tln2 Krt27 Trp73 Trit1 Omd Alg8 Tmprss3 Gjc1 Khdc4 Uhrf2 Clu
Samd5 Tiprl Zswim1 TMEM110-MUSTN1 Cpne4 Fam163a Pkp2 Ramp3 Iah1 Prkcd Gbe1 Gss Efcab9 Sap18 Pakap Borcs5 Iqch Serpinb2 Cpa3 Ccdc7a Ptpn3 Rgs16 TAS2R4 Mindy3 Inpp5a
Pou4f3 Rab37 Zfat Adora1 Irag1 Opn3 Hcrt Extl3 Gzma Tafa4 Vav1 Ezr Tpd52l1 Rorb Tent5d Lancl3 Ogfrl1 Chst8 Gpc1 Sipa1l3 C6ORF201 Irf2 Glp2r Rerg Arhgef26
Fam20c Cetn1 Ppfibp1 Ccbe1 Gdpd5 Zdhhc14 Sap30bp Wrn Gpx1 Oxnad1 Syt9 Ckap4 Plekhg1 Raver2 Vegfc Pmch Klk8 Csrp1 Coch Bmper Nt5dc3 Mageb18 Rasgrp4 Frmpd2 F2r
Or1j1 Lef1 Vav3 Tm7sf3 LHFP Lrrc38 Npy2r Enah Casz1 Lss Brf2 Rgs9bp Mark4 Adgrf5 Inpp1 Sra1 Grm1 Crim1 Cfap70 Ak4 Glrx2 Tcf7l2 Scin Lnx1 Polr2g
Adamts15 Otp Thyn1 Tagap Adarb2 Rrs1 Telo2 Il7r Il17re Camk1d Ctrc Ap1s3 Tspan2 Wfdc5 Zp3 Cecr2 Spata4 Cldnd2 Vipr2 Chchd5 Adarb1 Ankmy1 Grsf1 Rrp9 Tnnt1
Reps2 Gpr12 Crls1 Irf6 Nup35 Lamp2 Tprg1 ZNF623 Trps1 Bok Mrpl1 P2rx1 Socs6 Frmd8 Gabrd Ercc3 Trim33 Slc23a1 Ly96 Cnksr3 Ppp4r4 Stk24 Serpinf1 Cyb5r4 Sel1l3
Spz1

Down-regulated or lower (300):
Ncf4 MGC50722 Rnf213 Aldh1l2 Pole4 Zfp64 Hoxa3 Ttc24 Slc7a13 Xirp1 Ftcd Zfp354a Saxo1 Nsun3 Gc Spata18 Fut4 Grp Ctse Krt32 Folr2 Grm2 Fgf15 Etv4 Plac1
Slc6a14 Nudcd2 Ttc29 Emg1 Bpi Cst7 Hormad1 Sorcs1 Or52d1 Lgr5 Cimip2b Avpr2 Parp9 Gata3 Cdkn1a Med1 Plekhn1 Fhit Thap1 Ankfn1 Cd300lg Dnd1 Dppa4 Bcl6 Slc22a12
Rpap1 Col5a2 Pkd2l1 Hoxb6 Dnaaf5 Tyw3 Itga2b TAS2R1 Slc10a7 Gcnt2 Lair1 Kcnmb1 Scgn Tatdn3 Herc4 Cyp7a1 ZNF566 Sh2d1b1 Pcdhb5 Ltc4s Clec1a Emilin3 Plxna3 Gsta3 Slc5a1
Rnf144a Pde1c Rgs1 Irgc Ccl11 Tpbg Cpne3 Meig1 Brca1 CXORF66 Leo1 Sla Hoxc13 Yars2 Polq Cox16 Pcbd2 Mmp9 Cxcr2 Sulf1 Gdpd3 Glce Zfp661 Vil1 Scp2
Hebp2 Gpr75 Prokr2 Junb Mbd4 Mrpl24 Klf7 Gimap4 Pcdha6 Sox5 Patl1 Dtx1 Cd180 Panx3 Lat2 Ccl17 Slc22a2 Mab21l1 Wnt4 Cd96 Plscr1 Rras Clec11a Fbxo24 Ssbp2
Emx1 Rpp21 S100a9 Vezf1 Fam184a Wnt2b Dhrs7c Stk40 Mia2 Ccdc83 Plac8 Zfp598 Fgf23 Syn3 Hcrtr2 Insl5 Wdr46 Pak4 Pcsk9 Ano9 Ddit4l Hnmt Nudt16 Aqp2 Mmp19
Slc5a2 Mettl14 Pdk4 Cimap1c Rhpn1 Zfp82 Slc2a4 Rps6ka6 Marchf4 Dmtf1 C2ORF42 Nubp2 Kdm2b Rpa2 Prlhr Pmepa1 S100a6 Cripto Pdgfd Sag Ly9 Hoxa4 Pdik1l Brca2 ZNF595
Satl1 Pla2g4a Cblc Ebf2 Gucy2d Det1 Ptpru Ubqln2 Foxs1 Tnfsf18 Oas1b Zbtb24 Il22ra1 Myo1a Zfp628 Bsdc1 Abhd11 Fam78b B3gnt7 Lama3 Spaca3 LGALS9B F2rl2 Hoxb13 Abcc9
Slc25a24 Trib1 Slc22a5 Cpt1a KIAA1462 Shh Pjvk Thrsp Upk1b SULT1C3 Sh2d1a Ctf1 Gpc2 Gtf2h1 Tmem239 UGT2B28 St3gal1 Susd3 Hunk Patz1 H13 Specc1l Adam33 Apoc2 Cln3
Adm Itga9 Tacr2 C20ORF195 Tle2 Ppl Asb5 Sfrp1 Emilin2 Cetn3 Mapk12 E2f5 Lrrc4b Gtf2a2 Lrrc14b Cd80 Ptcra Rubcnl Pitpnm3 Il17rc Elf3 C3ORF58 Fosl1 Cd274 Casp14
Abcg2 Mogat1 Catsper3 C1ORF52 Sfrp4 Rbm4b Krt75 Fam124b Ccdc15 Susd2 Pcdhb14 Fastkd5 Tbc1d23 Psapl1 Ptrh2 Sucnr1 Slc9a5 Shroom1 Grb7 Ttll9 Bcl10 Myh7 Gpx5 Zbp1 Atg7
Cpa5 Hipk3 Mrgprx2 Ccne2 Mto1 Tnfrsf11b Vangl2 Nufip1 Psmf1 Tmem117 Socs3 Slamf7 Pskh1 Fundc1 Slc61a1 Sowahb Dact2 Nmb Tnni3 Dkk4 Gtse1 Edem1 Traf7 Helt Hand1
